Organism: Danio rerio
Source: Gene Ontology annotations
Aspect: molecular function
Evidence codes: IBA biological aspect of ancestor

Genes annotated directly (3):
- nsun6 (NOP2/Sun RNA methyltransferase 6): enables, IBA
- nsun5 (NOP2/Sun RNA methyltransferase 5): enables, IBA
- nop2 (NOP2 nucleolar protein homolog (yeast)): enables, IBA

GO term: rRNA (cytosine-C5-)-methyltransferase activity
Catalysis of the transfer of a methyl group from S-adenosyl-L-methionine to cytosine to form 5-methylcytosine in small subunit ribosomal RNA.
Identifier: GO:0009383
Parent terms: is a C-methyltransferase activity; is a rRNA (cytosine) methyltransferase activity
